Gene list: Methazolamide
Species: Homo sapiens
Database: Harmonizome dataset HMDB Metabolites of Enzymes
Link: http://www.hmdb.ca/metabolites/HMDB14841
Set type: metabolite
Association: protein-metabolite associations by manual literature curation
Measurement: association by literature curation

Genes (10):
CA1 CA2 CA4 CA7 CYP2C19 CYP2C9 CYP2D6 CYP2E1 CYP3A4 SLC22A6
